Compounds and their targets, Probes & Drugs
Organism: Homo sapiens

PD138782: MAPK1 (covalent; biochemical pActivity 6.13; cellular pActivity 6.77); MAPK3 (cellular pActivity 6.13)
PD138784: MAPK1 (covalent; biochemical pActivity 6.4; cellular pActivity 6.92); MAPK3 (cellular pActivity 6.4)
PD138779: MAPK1 (covalent; biochemical pActivity 6.55; cellular pActivity 7.18); MAP2K1 (biochemical pActivity 6.58); MAPK3 (cellular pActivity 6.55)
PD138780: MAPK1 (covalent; biochemical pActivity 6.7)
PD138781: MAPK1 (covalent; biochemical pActivity 6.92; cellular pActivity 7.32); MAP2K1 (biochemical pActivity 6.92); MAPK3 (cellular pActivity 6.92)
CHEMBL3590121: MAPK1 (covalent; biochemical pActivity 7.19; cellular pActivity 7.66); MAPK3 (cellular pActivity 7.19)
PD138783: MAPK1 (covalent; biochemical pActivity 7.55; cellular pActivity 8.17); MAPK3 (cellular pActivity 7.55)
rineterkib: MAPK1 (inhibitor; biochemical pActivity 10.58)
edaxeterkib: MAPK1 (inhibitor; biochemical pActivity 7.3); EPHB2 (inhibitor)
ERK1/2 inhibitor 1: MAPK1 (inhibitor; biochemical pActivity 8.52); MAPK3 (cellular pActivity 8.55)
ASTX-029: MAPK1 (inhibitor; biochemical pActivity 8.57)
temuterkib: MAPK1 (inhibitor; biochemical pActivity 9.25); MAPK3 (biochemical pActivity 8.75)
sonvuterkib: MAPK1 (inhibitor; biochemical pActivity 9.27); MAPK3 (inhibitor; biochemical pActivity 8.85)
PD195609: MAPK1 (inhibitor; covalent)
PD195615: MAPK1 (inhibitor; covalent)
PD195521: MAPK1 (inhibitor; covalent; biochemical pActivity 6.54; cellular pActivity 6.62); MAPK3 (cellular pActivity 5.96)
PD138790: MAPK1 (inhibitor; covalent; biochemical pActivity 7.16; cellular pActivity 7.72); MAPK3 (cellular pActivity 7.16)
ORIENTIN: MAPK10 (biochemical pActivity 4.42); MAPK14 (biochemical pActivity 4.25)
WAY-313105: MAPK10 (biochemical pActivity 5.05)
VELUTIN: MAPK10 (biochemical pActivity 5.11); MAPK14 (biochemical pActivity 4.28)
PMID25991433-Compound-J1: MAPK10 (biochemical pActivity 5.11); MAPK9 (biochemical pActivity 5.37); MAPK8 (biochemical pActivity 5.11)
SB-347804: MAPK10 (biochemical pActivity 5.5)
AMG-18: MAPK10 (biochemical pActivity 5.6); ERN1 (inhibitor; biochemical pActivity 7.89; cellular pActivity 8.04)
PD134697: MAPK10 (biochemical pActivity 5.8); ERN1 (biochemical pActivity 7.24; cellular pActivity 8.73)
PD218023: MAPK10 (biochemical pActivity 5.82); MAPK8 (biochemical pActivity 6.4); MAPK9 (biochemical pActivity 4.84)
PD241994: MAPK10 (biochemical pActivity 5.89); GSK3A (biochemical pActivity 5.32); RIOK2 (cellular pActivity 5.28)
PD129236: MAPK10 (biochemical pActivity 6.14)
PD004332: MAPK10 (biochemical pActivity 6.4); MAPK14 (biochemical pActivity 4.9)
JNK-IN-13: MAPK10 (biochemical pActivity 6.54); MAPK9 (biochemical pActivity 6.3)
PD005240: MAPK10 (biochemical pActivity 6.57); IRAK4 (biochemical pActivity 5.52)
PD005241: MAPK10 (biochemical pActivity 6.63); MAPK8 (biochemical pActivity 5.89)
PD005245: MAPK10 (biochemical pActivity 6.8); MAPK8 (biochemical pActivity 6.85)
VS-4718: MAPK10 (biochemical pActivity 6.8); MAPK9 (biochemical pActivity 6.92); PTK2 (inhibitor; biochemical pActivity 8.82; cellular pActivity 8.82; drug target)
PD005767: MAPK10 (biochemical pActivity 6.82)
AS601245: MAPK10 (biochemical pActivity 7.16); MAPK8 (biochemical pActivity 6.82); MAPK9 (biochemical pActivity 6.66)
Phenyl-(3-phenyl-1H-indazol-6-yl)-amine: MAPK10 (biochemical pActivity 7.32); MAPK14 (biochemical pActivity 7.52)
PD134333: MAPK10 (biochemical pActivity 7.92); ERN1 (biochemical pActivity 6.77)
PMID25991433-Compound-P6: MAPK10 (biochemical pActivity 7.96); MAPK8 (biochemical pActivity 7.85); MAPK9 (biochemical pActivity 7.37)
PMID25991433-Compound-P5: MAPK10 (biochemical pActivity 8.05); MAPK9 (biochemical pActivity 8.3); MAPK8 (biochemical pActivity 8.7)
PD005243: MAPK10 (biochemical pActivity 8.52); IRAK4 (biochemical pActivity 6.4)
